Curated Gene Ontology annotations of one organism
Evidence codes: ISS sequence or structural similarity

cytoplasm (cellular component, GO:0005737)
- HB (Anaerobic nitrite reductase GLB1): located in, ISS

nucleus (cellular component, GO:0005634)
- HB: located in, ISS

Organism: Zea mays subsp. parviglumis
